Relations of Homo sapiens RPL37 in curated interaction databases, through Pathway Commons

RPL37 interacts with ABL1 (BioGRID) [PMID 25852190]; ACE2 (BioGRID) [PMID 36057605]; APP (BioGRID) [PMID 21832049]; ARAF (IntAct/BioGRID) [PMID 25852190]; ATG16L1 (BioGRID) [PMID 30196744]; AURKA (BioGRID) [PMID 32989298]; AURKB (BioGRID) [PMID 31586073]; BRD7 (BioGRID) [PMID 33961781]; C1QBP (BioGRID) [PMID 33961781]; CALCOCO2 (BioGRID) [PMID 33545068]; CDH1 (BioGRID) [PMID 25468996]; CDK2 (BioGRID) [PMID 25852190]; CTTN (BioGRID) [PMID 34133714]; DDX21 (BioGRID) [PMID 33961781]; DDX56 (IntAct/BioGRID) [PMID 17353931]; DHX57 (BioGRID) [PMID 33961781]; DPP4 (BioGRID) [PMID 34709727]; EIF2B1 (BioGRID) [PMID 33961781]; EXOC7 (BioGRID) [PMID 35831314]; FAU (IntAct) [PMID 25901680, 29143818]; GADD45GIP1 (BioGRID) [PMID 33961781]; GNLY (BioGRID) [PMID 33961781]; GRB10 (IntAct/BioGRID) [PMID 31980649]; H1-1 (BioGRID) [PMID 33961781]; H2AX (BioGRID) [PMID 33961781].
RPL37 interacts with HAPSTR1 (BioGRID) [PMID 33660365]; HCK (IntAct/BioGRID) [PMID 31980649]; HIF1AN (IntAct/BioGRID) [PMID 26972000]; HNF4A (BIND) [PMID 14988562]; HOOK2 (IntAct) [PMID 34882091]; HSCB (IntAct/BioGRID) [PMID 28380382]; ILF3 (BioGRID) [PMID 33961781]; IPO5 (BioGRID) [PMID 33961781]; KIF14 (BioGRID) [PMID 31586073]; KIF20A (BioGRID) [PMID 31586073]; LARP7 (BioGRID) [PMID 26725010]; LSM14B (BioGRID) [PMID 33961781]; MAPT (IntAct) [PMID 26269332]; MAST3 (IntAct/BioGRID) [PMID 25852190]; MAX (BIND) [PMID 12808131]; MDM2 (BioGRID) [PMID 23874713]; MDM4 (BioGRID) [PMID 23874713]; MFAP1 (BioGRID) [PMID 22939629]; MRPL1 (BioGRID) [PMID 33961781]; MRPL10 (BioGRID) [PMID 33961781]; MRPL11 (BioGRID) [PMID 33961781]; MRPL13 (BioGRID) [PMID 33961781]; MRPL15 (BioGRID) [PMID 33961781]; MRPL16 (BioGRID) [PMID 33961781]; MRPL17 (BioGRID) [PMID 33961781].
RPL37 interacts with MRPL18 (BioGRID) [PMID 33961781]; MRPL2 (BioGRID) [PMID 33961781]; MRPL20 (BioGRID) [PMID 33961781]; MRPL21 (BioGRID) [PMID 33961781]; MRPL22 (BioGRID) [PMID 33961781]; MRPL23 (BioGRID) [PMID 33961781]; MRPL24 (BioGRID) [PMID 33961781]; MRPL27 (BioGRID) [PMID 33961781]; MRPL28 (BioGRID) [PMID 33961781]; MRPL3 (BioGRID) [PMID 33961781]; MRPL30 (BioGRID) [PMID 33961781]; MRPL32 (BioGRID) [PMID 33961781]; MRPL35 (BioGRID) [PMID 33961781]; MRPL37 (BioGRID) [PMID 33961781]; MRPL38 (BioGRID) [PMID 33961781]; MRPL39 (BioGRID) [PMID 33961781]; MRPL4 (BioGRID) [PMID 33961781]; MRPL40 (BioGRID) [PMID 33961781]; MRPL42 (BioGRID) [PMID 33961781]; MRPL43 (BioGRID) [PMID 33961781]; MRPL44 (BioGRID) [PMID 33961781]; MRPL45 (BioGRID) [PMID 33961781]; MRPL47 (BioGRID) [PMID 33961781]; MRPL48 (BioGRID) [PMID 33961781]; MRPL49 (BioGRID) [PMID 33961781].
RPL37 interacts with MRPL50 (BioGRID) [PMID 33961781]; MRPL51 (BioGRID) [PMID 33961781]; MRPL55 (BioGRID) [PMID 33961781]; MRPL57 (BioGRID) [PMID 33961781]; MRPL58 (BioGRID) [PMID 33961781]; MRPL9 (BioGRID) [PMID 33961781]; MRPS18A (BioGRID) [PMID 33961781]; MRPS18C (BioGRID) [PMID 33961781]; MRPS30 (BioGRID) [PMID 33961781]; MRPS31 (BioGRID) [PMID 33961781]; MRPS7 (BioGRID) [PMID 33961781]; MRPS9 (BioGRID) [PMID 33961781]; MRS2 (BioGRID) [PMID 33961781]; MYC (BIND/BioGRID) [PMID 12808131, 35013218]; MYCN (BioGRID) [PMID 35013218]; MYO1D (BioGRID) [PMID 34133714]; NCBP2 (IntAct) [PMID 26382858]; NKX2-5 (IntAct/BioGRID) [PMID 35140242]; NPM1 (IntAct/BioGRID) [PMID 26496610]; NR2C2 (BioGRID) [PMID 30463901]; NR3C1 (BioGRID) [PMID 31182584]; NUMA1 (BioGRID) [PMID 35831314]; OBSL1 (BioGRID) [PMID 31343991]; PA2G4 (IntAct) [PMID 33479117]; PAGE4 (BioGRID) [PMID 32698014].
RPL37 interacts with PAN2 (BioGRID) [PMID 23398456]; PBRM1 (BioGRID) [PMID 33961781]; PHF10 (BioGRID) [PMID 33961781]; PLEKHA4 (BioGRID) [PMID 31091453]; POLR1B (IntAct/BioGRID) [PMID 21988832]; PRC1 (BioGRID) [PMID 31586073]; PTPN12 (IntAct/BioGRID) [PMID 31980649]; PTPN6 (IntAct/BioGRID) [PMID 31980649]; RACK1 (IntAct) [PMID 25901680, 29143818]; RANBP6 (BioGRID) [PMID 33961781]; RARA (BioGRID) [PMID 26496610]; RNF220 (BioGRID) [PMID 33961781]; RPL10A (IntAct/BioGRID) [PMID 25901680, 29143818, 35831314]; RPL10L (IntAct) [PMID 25901680, 29143818, 33479117]; RPL11 (IntAct/BioGRID) [PMID 25901680, 29143818, 33479117, 35831314]; RPL12 (BioGRID) [PMID 35831314]; RPL13 (IntAct/BioGRID) [PMID 25901680, 29143818, 33479117, 35831314]; RPL13A (IntAct) [PMID 25901680, 29143818, 33479117]; RPL14 (IntAct) [PMID 25901680, 29143818, 33479117]; RPL15 (IntAct) [PMID 25901680, 29143818, 33479117]; RPL17 (IntAct/BioGRID) [PMID 25901680, 29143818, 33479117, 35831314]; RPL18 (IntAct) [PMID 25901680, 29143818, 33479117]; RPL18A (IntAct) [PMID 25901680, 29143818, 33479117]; RPL19 (IntAct) [PMID 25901680, 29143818, 33479117]; RPL21 (IntAct) [PMID 25901680, 29143818, 33479117].
RPL37 interacts with RPL22 (IntAct/BioGRID) [PMID 25901680, 29143818, 33479117, 35831314]; RPL23 (IntAct/BioGRID) [PMID 25901680, 29143818, 35831314]; RPL23A (IntAct/BioGRID) [PMID 25901680, 29143818, 33479117, 35831314]; RPL24 (IntAct/BioGRID) [PMID 25901680, 29143818, 33479117, 35831314]; RPL26 (IntAct) [PMID 25901680, 29143818, 33479117]; RPL26L1 (BioGRID) [PMID 33961781]; RPL27 (IntAct/BioGRID) [PMID 22939629, 25901680, 29143818, 33479117]; RPL27A (IntAct) [PMID 25901680, 29143818, 33479117]; RPL28 (IntAct) [PMID 25901680, 29143818, 33479117]; RPL29 (IntAct/BioGRID) [PMID 25901680, 29143818, 33479117, 35831314]; RPL3 (IntAct) [PMID 25901680, 29143818, 33479117]; RPL30 (IntAct/BioGRID) [PMID 22939629, 25901680, 29143818, 33479117, 35831314]; RPL31 (IntAct/BioGRID) [PMID 25901680, 29143818, 35831314]; RPL32 (IntAct) [PMID 25901680, 29143818, 33479117]; RPL34 (IntAct) [PMID 25901680, 29143818, 33479117]; RPL35 (IntAct) [PMID 25901680, 29143818, 33479117]; RPL35A (IntAct/BioGRID) [PMID 25901680, 26344197, 29143818, 33479117]; RPL36 (IntAct) [PMID 25901680, 29143818, 33479117]; RPL36A (IntAct) [PMID 25901680, 29143818, 33479117]; RPL37A (IntAct/BioGRID) [PMID 25901680, 26344197, 29143818, 33479117]; RPL38 (IntAct/BioGRID) [PMID 25901680, 29143818, 33479117, 35831314]; RPL39 (IntAct) [PMID 25901680, 29143818, 33479117]; RPL4 (IntAct/BioGRID) [PMID 25901680, 29143818, 33479117, 35831314]; RPL41 (IntAct) [PMID 25901680, 29143818]; RPL5 (IntAct/BioGRID) [PMID 25901680, 29143818, 33479117, 35831314].
RPL37 interacts with RPL6 (IntAct/BioGRID) [PMID 25901680, 29143818, 33479117, 35831314]; RPL7 (IntAct) [PMID 25901680, 29143818, 33479117]; RPL7A (IntAct) [PMID 25901680, 29143818, 33479117]; RPL8 (IntAct) [PMID 25901680, 29143818, 33479117]; RPL9 (IntAct/BioGRID) [PMID 25901680, 29143818, 33479117, 35831314]; RPL9P7 (IntAct/BioGRID) [PMID 25901680, 29143818, 33479117, 35831314]; RPL9P8 (IntAct/BioGRID) [PMID 25901680, 29143818, 33479117, 35831314]; RPLP0 (BioGRID) [PMID 35831314]; RPLP2 (BioGRID) [PMID 35831314]; RPS10 (IntAct) [PMID 25901680, 29143818]; RPS11 (IntAct/BioGRID) [PMID 25901680, 26344197, 29143818]; RPS12 (IntAct) [PMID 29143818]; RPS13 (IntAct/BioGRID) [PMID 25901680, 26344197, 29143818]; RPS14 (IntAct) [PMID 25901680, 29143818]; RPS15 (IntAct/BioGRID) [PMID 25901680, 26344197, 29143818]; RPS15A (IntAct/BioGRID) [PMID 25901680, 26344197, 29143818]; RPS16 (IntAct) [PMID 25901680, 29143818]; RPS17 (IntAct) [PMID 25901680, 29143818]; RPS18 (IntAct) [PMID 25901680, 29143818]; RPS19 (IntAct) [PMID 25901680, 29143818]; RPS2 (IntAct) [PMID 25901680, 29143818]; RPS20 (IntAct) [PMID 25901680, 29143818]; RPS21 (IntAct) [PMID 25901680, 29143818]; RPS23 (IntAct) [PMID 25901680, 29143818]; RPS24 (IntAct) [PMID 25901680, 29143818].
RPL37 interacts with RPS25 (IntAct) [PMID 25901680, 29143818]; RPS26 (IntAct) [PMID 25901680, 29143818]; RPS27 (IntAct) [PMID 25901680, 29143818]; RPS27A (IntAct/BioGRID) [PMID 25901680, 26344197, 29143818]; RPS28 (IntAct) [PMID 25901680, 29143818]; RPS29 (IntAct) [PMID 25901680, 29143818]; RPS3 (IntAct/BioGRID) [PMID 25901680, 26344197, 29143818]; RPS3A (IntAct) [PMID 25901680, 29143818]; RPS4X (IntAct) [PMID 25901680, 29143818]; RPS5 (IntAct) [PMID 25901680, 29143818]; RPS6 (IntAct) [PMID 25901680, 29143818]; RPS6KA3 (BioGRID) [PMID 31678930]; RPS7 (IntAct) [PMID 25901680, 29143818]; RPS8 (IntAct) [PMID 25901680, 29143818]; RPS9 (IntAct/BioGRID) [PMID 22939629, 25901680, 29143818]; RPSA (IntAct) [PMID 25901680, 29143818]; RTF1 (BioGRID) [PMID 26344197]; SNRNP70 (BioGRID) [PMID 29802200]; SQSTM1 (BioGRID) [PMID 21988832]; SRPK1 (IntAct/BioGRID) [PMID 25852190]; SRPK2 (BioGRID) [PMID 26167880]; SS18L2 (BioGRID) [PMID 33961781]; TAF1 (BIND) [PMID 12808131]; TCF3 (IntAct/BioGRID) [PMID 21988832]; TRIM25 (BioGRID) [PMID 29117863].
RPL37 interacts with UBA52 (IntAct/BioGRID) [PMID 25901680, 26344197, 29143818, 33479117]; UBA6 (BioGRID) [PMID 35831314]; UBB (BioGRID) [PMID 26344197]; UBC (BioGRID) [PMID 26344197]; WIF1 (BioGRID) [PMID 21988832]; WWP2 (BioGRID) [PMID 31048545]; YBX2 (BioGRID) [PMID 33961781]; ZC3H18 (IntAct/BioGRID) [PMID 29298432]; ZFP91 (BioGRID) [PMID 33961781]; ZNF24 (IntAct) [PMID 20195357]; ZNF579 (BioGRID) [PMID 33961781].
RPL37 is in a complex with FAU (CORUM) [PMID 14681386]; RNA28S5 (IntAct) [PMID 14681455, 25901680, 26684695, 30075139, 34081545, 36517592]; RNA5-8S5 (IntAct) [PMID 14681455, 25901680, 26684695, 30075139, 34081545, 36517592]; RNA5S17 (IntAct) [PMID 14681455, 25901680, 26684695, 30075139, 34081545, 36517592]; RPL10 (IntAct/CORUM) [PMID 14681386, 14681455, 25901680, 26684695, 30075139, 34081545 and 1 more]; RPL10A (IntAct/CORUM) [PMID 14681386, 14681455, 25901680, 26684695, 30075139, 34081545 and 1 more]; RPL10L (IntAct) [PMID 14681455, 25901680, 30075139]; RPL11 (IntAct/CORUM) [PMID 14681386, 14681455, 25901680, 26684695, 30075139, 34081545 and 1 more]; RPL12 (IntAct/CORUM) [PMID 14681386, 14681455, 25901680, 26684695, 30075139, 34081545 and 1 more]; RPL13 (IntAct/CORUM) [PMID 14681386, 14681455, 25901680, 26684695, 30075139, 34081545 and 1 more]; RPL13A (IntAct/CORUM) [PMID 14681386, 14681455, 25901680, 26684695, 30075139, 34081545 and 1 more]; RPL14 (IntAct/CORUM) [PMID 14681386, 14681455, 25901680, 26684695, 30075139, 34081545 and 1 more]; RPL15 (IntAct/CORUM) [PMID 14681386, 14681455, 25901680, 26684695, 30075139, 34081545 and 1 more]; RPL17 (IntAct/CORUM) [PMID 14681386, 14681455, 25901680, 26684695, 30075139, 34081545 and 1 more]; RPL18 (IntAct/CORUM) [PMID 14681386, 14681455, 25901680, 26684695, 30075139, 34081545 and 1 more]; RPL18A (IntAct/CORUM) [PMID 14681386, 14681455, 25901680, 26684695, 30075139, 34081545 and 1 more]; RPL19 (IntAct/CORUM) [PMID 14681386, 14681455, 25901680, 26684695, 30075139, 34081545 and 1 more]; RPL21 (IntAct/CORUM) [PMID 14681386, 14681455, 25901680, 26684695, 30075139, 34081545 and 1 more]; RPL22 (CORUM) [PMID 14681386]; RPL23 (IntAct/CORUM) [PMID 14681386, 14681455, 25901680, 26684695, 30075139, 34081545 and 1 more]; RPL23A (IntAct/CORUM) [PMID 14681386, 14681455, 25901680, 26684695, 30075139, 34081545 and 1 more]; RPL24 (IntAct/CORUM) [PMID 14681386, 14681455, 25901680, 26684695, 30075139, 34081545 and 1 more]; RPL26 (CORUM) [PMID 14681386]; RPL27 (IntAct/CORUM) [PMID 14681386, 14681455, 25901680, 26684695, 30075139, 34081545 and 1 more]; RPL27A (IntAct/CORUM) [PMID 14681386, 14681455, 25901680, 26684695, 30075139, 34081545 and 1 more].
RPL37 is in a complex with RPL28 (IntAct/CORUM) [PMID 14681386, 14681455, 25901680, 26684695, 30075139, 34081545 and 1 more]; RPL29 (IntAct/CORUM) [PMID 14681386, 14681455, 25901680, 26684695, 30075139, 34081545 and 1 more]; RPL3 (IntAct/CORUM) [PMID 14681386, 14681455, 25901680, 30075139]; RPL30 (IntAct/CORUM) [PMID 14681386, 14681455, 25901680, 26684695, 30075139, 34081545 and 1 more]; RPL31 (IntAct/CORUM) [PMID 14681386, 14681455, 25901680, 26684695, 30075139, 34081545 and 1 more]; RPL32 (IntAct/CORUM) [PMID 14681386, 14681455, 25901680, 26684695, 30075139, 34081545 and 1 more]; RPL34 (IntAct/CORUM) [PMID 14681386, 14681455, 25901680, 26684695, 30075139, 34081545 and 1 more]; RPL35 (IntAct/CORUM) [PMID 14681386, 14681455, 25901680, 26684695, 30075139, 34081545 and 1 more]; RPL35A (IntAct/CORUM) [PMID 14681386, 14681455, 25901680, 26684695, 30075139, 34081545 and 1 more]; RPL36 (IntAct/CORUM) [PMID 14681386, 14681455, 25901680, 26684695, 30075139, 34081545 and 1 more]; RPL36A (IntAct/CORUM) [PMID 14681386, 14681455, 25901680, 26684695, 30075139, 34081545 and 1 more]; RPL37A (IntAct/CORUM) [PMID 14681386, 14681455, 25901680, 26684695, 30075139, 34081545 and 1 more]; RPL38 (IntAct/CORUM) [PMID 14681386, 14681455, 25901680, 26684695, 30075139, 34081545 and 1 more]; RPL39 (IntAct/CORUM) [PMID 14681386, 14681455, 25901680, 26684695, 30075139, 34081545 and 1 more]; RPL39L (IntAct) [PMID 14681455, 25901680, 30075139]; RPL3L (IntAct) [PMID 14681455, 25901680, 26684695, 30075139, 34081545, 36517592]; RPL4 (IntAct/CORUM) [PMID 14681386, 14681455, 25901680, 26684695, 30075139, 34081545 and 1 more]; RPL41 (IntAct/CORUM) [PMID 14681386, 14681455, 25901680, 26684695, 30075139, 34081545 and 1 more]; RPL5 (IntAct/CORUM) [PMID 14681386, 14681455, 25901680, 26684695, 30075139, 34081545 and 1 more]; RPL6 (IntAct/CORUM) [PMID 14681386, 14681455, 25901680, 26684695, 30075139, 34081545 and 1 more]; RPL7 (IntAct/CORUM) [PMID 14681386, 14681455, 25901680, 26684695, 30075139, 34081545 and 1 more]; RPL7A (IntAct/CORUM) [PMID 14681386, 14681455, 25901680, 26684695, 30075139, 34081545 and 1 more]; RPL8 (IntAct/CORUM) [PMID 14681386, 14681455, 25901680, 26684695, 30075139, 34081545 and 1 more]; RPL9 (IntAct/CORUM) [PMID 14681386, 14681455, 25901680, 26684695, 30075139, 34081545 and 1 more]; RPL9P7 (IntAct/CORUM) [PMID 14681386, 14681455, 25901680, 26684695, 30075139, 34081545 and 1 more].
RPL37 is in a complex with RPL9P8 (IntAct/CORUM) [PMID 14681386, 14681455, 25901680, 26684695, 30075139, 34081545 and 1 more]; RPLP0 (IntAct/CORUM) [PMID 14681386, 14681455, 25901680, 26684695, 30075139, 34081545 and 1 more]; RPLP1 (IntAct/CORUM) [PMID 14681386, 14681455, 25901680, 26684695, 30075139, 34081545 and 1 more]; RPLP2 (IntAct/CORUM) [PMID 14681386, 14681455, 25901680, 26684695, 30075139, 34081545 and 1 more]; RPS10 (CORUM) [PMID 14681386]; RPS11 (CORUM) [PMID 14681386]; RPS12 (CORUM) [PMID 14681386]; RPS13 (CORUM) [PMID 14681386]; RPS14 (CORUM) [PMID 14681386]; RPS15 (CORUM) [PMID 14681386]; RPS15A (CORUM) [PMID 14681386]; RPS16 (CORUM) [PMID 14681386]; RPS17 (CORUM) [PMID 14681386]; RPS18 (CORUM) [PMID 14681386]; RPS19 (CORUM) [PMID 14681386]; RPS2 (CORUM) [PMID 14681386]; RPS20 (CORUM) [PMID 14681386]; RPS21 (CORUM) [PMID 14681386]; RPS23 (CORUM) [PMID 14681386]; RPS24 (CORUM) [PMID 14681386]; RPS25 (CORUM) [PMID 14681386]; RPS26 (CORUM) [PMID 14681386]; RPS27 (CORUM) [PMID 14681386]; RPS27A (CORUM) [PMID 14681386]; RPS28 (CORUM) [PMID 14681386].
RPL37 is in a complex with RPS29 (CORUM) [PMID 14681386]; RPS3 (CORUM) [PMID 14681386]; RPS3A (CORUM) [PMID 14681386]; RPS4X (CORUM) [PMID 14681386]; RPS4Y1 (CORUM) [PMID 14681386]; RPS5 (CORUM) [PMID 14681386]; RPS6 (CORUM) [PMID 14681386]; RPS7 (CORUM) [PMID 14681386]; RPS8 (CORUM) [PMID 14681386]; RPS9 (CORUM) [PMID 14681386]; RPSA (CORUM) [PMID 14681386]; UBA52 (IntAct/CORUM) [PMID 14681386, 14681455, 25901680, 26684695, 30075139, 34081545 and 1 more].